# vasculature of vagina

Organism: Mus musculus
Source: Alliance of Genome Resources curated wild-type expression
Aspect: anatomical structure

Genes expressed here (4):
- Dnmt1 (DNA methyltransferase 1): (TS28, RNA in situ)
- Kdm1a (lysine (K)-specific demethylase 1A): (TS28, RNA in situ)
- Mlh1 (mutL homolog 1): (TS28, RNA in situ) PMID:23920106
- Pms2 (PMS1 homolog2, mismatch repair system component): (TS28, RNA in situ) PMID:23920106

Identifier: EMAPA:30813
Parent terms: part of vagina
